Organism: Homo sapiens
Source: Enrichr library Rummagene signatures
Set type: gene sets mined from supplementary tables of open-access papers
Resource: https://rummagene.com/

Labelled down (88):
ABCB7, ABCB8, ABCC1, ABCC5, ACO2, ALG11, ALG13, ALG3, ALG5, AMDHD2, BRAF, COX10, CTBS, DDI2, DLAT, ECHDC2, EDEM2, EIF2B3, ENO2, ERAL1, FOXE1, FOXO3, GAA, GALK1, GANAB,
GCNT1, GIT1, GLA, GLG1, GLS2, GSK3B, HADH, HADHA, HEXA, HK1, IDH1, IDH2, IDH3G, IDS, ING5, LMTK2, LYN, MAEA, MAN1B1, MAN2A2, MCCC1, ME1, MECR, MFSD1, MMUT,
MRPL49, NACA, NAGK, PCK1, PDHA1, PDHX, PDP2, PELP1, PFKFB2, PFKFB3, PGAM1, PGAM4, PLK4, PMM2, PPAT, PPP4C, PPP6C, PRKAA1, PRKAA2, PRKCSH, PYGL, RASSF8, REEP1, RENBP, SDHA,
SDHC, SLC35A1, SLC35A4, SLC37A3, SLC3A2, SLC5A2, SLK, SSH1, ST6GALNAC4, SUCLA2, SUCLG2, VAT1, XYLB

Set: PMC3564263-msb201265-s8.xls-Down-regulated genes-Carbohydrate Metabolism
Study: PMC3564263
